Disease: Thick lower lip vermilion
Species: Homo sapiens
Database: DisGeNET, all sources
UMLS: C1839739
Class: Finding

Score 0.1 to 0.3 (145):
- AGA (aspartylglucosaminidase)
- AGTR2 (angiotensin II receptor type 2)
- ATRX (ATRX chromatin remodeler)
- BRAF (B-Raf proto-oncogene, serine/threonine kinase)
- CDH11 (cadherin 11)
- CLCN4 (Cl-/H+ antiporter 4)
- COL11A1 (collagen type XI alpha 1 chain)
- CYP24A1 (cytochrome P450 family 24 subfamily A member 1)
- DLG3 (discs large MAGUK scaffold protein 3)
- DMD (dystrophin)
- DYRK1A (dual specificity tyrosine phosphorylation regulated kinase 1A)
- ECM1 (extracellular matrix protein 1)
- ELN (elastin)
- ACSL4 (acyl-CoA synthetase long chain family member 4)
- BPTF (bromodomain PHD finger transcription factor)
- FBN1 (fibrillin 1)
- FUCA1 (alpha-L-fucosidase 1)
- GATA1 (GATA binding protein 1)
- GDI1 (GDP dissociation inhibitor 1)
- GLA (galactosidase alpha)
- GNS (glucosamine (N-acetyl)-6-sulfatase)
- GTF2I (general transcription factor IIi)
- HCFC1 (host cell factor C1)
- HRAS (HRas proto-oncogene, GTPase)
- IDS (iduronate 2-sulfatase)
- INSR (insulin receptor)
- KCNH1 (potassium voltage-gated channel subfamily H member 1)
- KIF11 (kinesin family member 11)
- KRAS (KRas proto-oncogene, GTPase)
- LIMK1 (LIM domain kinase 1)
- LTBP3 (latent transforming growth factor beta binding protein 3)
- MECP2 (methyl-CpG binding protein 2)
- NAGA (alpha-N-acetylgalactosaminidase)
- NEU1 (neuraminidase 1)
- NRAS (NRAS proto-oncogene, GTPase)
- ORC1 (origin recognition complex subunit 1)
- PAK3 (p21 (RAC1) activated kinase 3)
- PPP1CB (protein phosphatase 1 catalytic subunit beta)
- PSMB8 (proteasome 20S subunit beta 8)
- PTPN11 (protein tyrosine phosphatase non-receptor type 11)
- RAF1 (Raf-1 proto-oncogene, serine/threonine kinase)
- RASA2 (RAS p21 protein activator 2)
- DPF2 (double PHD fingers 2)
- RET (ret proto-oncogene)
- RFC2 (replication factor C subunit 2)
- RIT1 (Ras like without CAAX 1)
- RPL5 (ribosomal protein L5)
- RPL11 (ribosomal protein L11)
- RPL15 (ribosomal protein L15)
- RPL18 (ribosomal protein L18)
- RPL26 (ribosomal protein L26)
- RPL27 (ribosomal protein L27)
- RPL35A (ribosomal protein L35a)
- RPS6KA3 (ribosomal protein S6 kinase A3)
- RPS7 (ribosomal protein S7)
- RPS10 (ribosomal protein S10)
- RPS15A (ribosomal protein S15a)
- RPS17 (ribosomal protein S17)
- RPS19 (ribosomal protein S19)
- RPS24 (ribosomal protein S24)
- RPS26 (ribosomal protein S26)
- RPS27 (ribosomal protein S27)
- RPS28 (ribosomal protein S28)
- RPS29 (ribosomal protein S29)
- RRAS (RAS related)
- SMARCA2 (SWI/SNF related BAF chromatin remodeling complex subunit ATPase 2)
- SMARCA4 (SWI/SNF related BAF chromatin remodeling complex subunit ATPase 4)
- SMARCB1 (SWI/SNF related BAF chromatin remodeling complex subunit B1)
- SMARCC2 (SWI/SNF related BAF chromatin remodeling complex subunit C2)
- SMARCE1 (SWI/SNF related BAF chromatin remodeling complex subunit E1)
- SMS (spermine synthase)
- SOS1 (SOS Ras/Rac guanine nucleotide exchange factor 1)
- SOS2 (SOS Ras/Rho guanine nucleotide exchange factor 2)
- SOX4 (SRY-box transcription factor 4)
- SOX11 (SRY-box transcription factor 11)
- CDKL5 (cyclin dependent kinase like 5)
- SYP (synaptophysin)
- TSPAN7 (tetraspanin 7)
- CLIP2 (CAP-Gly domain containing linker protein 2)
- YY1 (YY1 transcription factor)
- ZNF711 (ZFX family zinc finger ZNF711)
- ZNF41 (zinc finger protein 41)
- SHOC2 (SHOC2 leucine rich repeat scaffold protein)
- LZTR1 (leucine zipper like post translational regulator 1)
- USP9X (ubiquitin specific peptidase 9 X-linked)
- ARID1A (AT-rich interaction domain 1A)
- CUL4B (cullin 4B)
- BAZ1B (bromodomain adjacent to zinc finger domain 1B)
- AIP (AHR interacting HSP90 co-chaperone)
- ARHGEF6 (Rac/Cdc42 guanine nucleotide exchange factor 6)
- PIGL (phosphatidylinositol glycan anchor biosynthesis class L)
- GTF2IRD1 (GTF2I repeat domain containing 1)
- FRMPD4 (FERM and PDZ domain containing 4)
- CUL7 (cullin 7)
- MED12 (mediator complex subunit 12)
- ABCC9 (ATP binding cassette subfamily C member 9)
- DEAF1 (DEAF1 transcription factor)
- MID2 (midline 2)
- IL1RAPL1 (interleukin 1 receptor accessory protein like 1)
- RPL35 (ribosomal protein L35)
- MRAS (muscle RAS oncogene homolog)
- CNKSR2 (connector enhancer of kinase suppressor of Ras 2)
- IQSEC2 (IQ motif and Sec7 domain ArfGEF 2)
- CAMTA1 (calmodulin binding transcription activator 1)
- ADNP (activity dependent neuroprotector homeobox)
- KAT6B (lysine acetyltransferase 6B)
- ORC6 (origin recognition complex subunit 6)
- FTSJ1 (FtsJ RNA 2'-O-methyltransferase 1)
- SIN3A (SIN3 transcription regulator family member A)
- ZBTB20 (zinc finger and BTB domain containing 20)
- PHGDH (phosphoglycerate dehydrogenase)
- TBL2 (transducin beta like 2)
- RBMX (RNA binding motif protein X-linked)
- MLXIPL (MLX interacting protein like)
- ADA2 (adenosine deaminase 2)
- NANS (N-acetylneuraminate synthase)
- RIN2 (Ras and Rab interactor 2)
- ACER3 (alkaline ceramidase 3)
- FRMD4A (FERM domain containing 4A)
- SMG9 (SMG9 nonsense mediated mRNA decay factor)
- KIF15 (kinesin family member 15)
- TBC1D24 (TBC1 domain family member 24)
- ARID1B (AT-rich interaction domain 1B)
- HECW2 (HECT, C2 and WW domain containing E3 ubiquitin protein ligase 2)
- STEEP1 (STING1 ER exit protein 1)
- UPF3B (UPF3B regulator of nonsense mediated mRNA decay)
- SRD5A3 (steroid 5 alpha-reductase 3)
- ALG13 (ALG13 UDP-N-acetylglucosaminyltransferase subunit)
- CDT1 (chromatin licensing and DNA replication factor 1)
- GPR101 (G protein-coupled receptor 101)
- ANTXR1 (ANTXR cell adhesion molecule 1)
- RNF135 (ring finger protein 135)
- SLC9A7 (solute carrier family 9 member A7)
- TSR2 (TSR2 ribosome maturation factor)
- STRADA (STE20 related adaptor alpha)
- C12orf57 (chromosome 12 open reading frame 57)
- RAB39B (RAB39B, member RAS oncogene family)
- ANTXR2 (ANTXR cell adhesion molecule 2)
- AMER1 (APC membrane recruitment protein 1)
- PTCHD1 (patched domain containing 1)
- A2ML1 (alpha-2-macroglobulin like 1)
- ARX (aristaless related homeobox)
- ARID2 (AT-rich interaction domain 2)
- ZNF81 (zinc finger protein 81)
- USP27X (ubiquitin specific peptidase 27 X-linked)
